Organism: Mus musculus
Source: ChIP-Atlas target genes
Method: ChIP-seq peaks within 1 kb of the transcription start site, averaged over public experiments; at most 1,000 genes are listed

Genes ranked by mean peak score (1000):
Sfi1, Gm3667, Skic8, Gm2237, Stk16, Glb1l, Dynlt2a2, Dynlt2a3, Ermardl2, Otud6b, Gm3739, Npas4, Tcte3, Ermardl1, 2610042L04Rik, Iqsec3, Gm3752, Ap1g1, Ccni, 2010109A12Rik, Cacng2, Ddx49, Cope, Gm3636, Mdh1b,
Fastkd2, Cenpu, Zfp280d, Pgk1, Ints10, Ermard, Tsc1, Cdiptos, Cdipt, Polr1has, Polr1h, Exoc2, Gdap1, Znrf1, Cltc, Nup153, Rnf166, Ctu2, Tmem242, Ptprs, Dhx40, Ddx18, Zfp948, Gtf3c5, Nuf2,
Gm3173, Golga7b, Hdac2, Ubr4, Sema4b, Mfn2, Mrpl30, Mitd1, Chgb, Cenpe, Gm13276, Spop, Nsfl1c, Erlin2, Hemk2, Tyw5, Ift56, Triml2, Maip1, Fut8, Pemt, Cops7a, Frg2f1, Foxj3, Ctcf,
Map3k12, Get4, Fdxacb1, Cfap68, Tcf3, Gprin1, Kmt2a, Zkscan2, Dux, Barhl1, Xkr7, Tob2, Rsad1, Ssu72, Cmc1, Xab2, Pet100, H4c12, Hint3, Med23, Cmc2, Cenpn, Glra1, Arl2, Mettl25,
Ccdc59, Rfx1, Hps5, Gtf2h1, Zfp868, Zfp408, Vps37a, Tubgcp6, Tbrg1, Cnot7, Eps15, Lrrc57, Hmgxb4, Haus2, Erdr1x, Odc1, Sorbs2, Nelfa, Gm1070, Wasf1, Cdc40, Atp6v1h, Atg16l1, Meiosin, Tti2,
Kmt2d, Mff, Elp1, Abitram, Gls, Slbp, Mrpl20, Clasp1, Brpf1, Gpcpd1, Eprs1, Tab1, Kptn, Jrk, Zfp119a, Psmb2, Kansl3, Fut10, Noc4l, Ddx51, Med31, 4930563E22Rik, Zfp433, Tfpt, Prpf31,
Gm32687, Tex19.1, Phrf1, Lrp6, Hormad1, Syt7, Rpp14, Htd2, Sdhc, Mpz, Amt, Scg3, Rps6ka5, Rnf212b, Kxd1, Zfp1001, Sde2, Hjurp, Dmap1, A730008H23Rik, Wdr4, Ttll5, Slc35f5, Erg28, Abcf2,
Zfand2a, Mymx, Tpr, Odr4, Ndufb3, Hycc2, Zfp335, Slc39a3, Rpl9, Lias, Wwox, Terb1, Sspn, Krr1, Snx15, Prdm15, Itgb3bp, Efcab7, Ddx5, Cep95, Washc5, Nsmce2, Dusp10, Cfap20, 1700056E22Rik,
Wdr41, Rrs1, Fignl1, Ddx59, Ndufs7, Dnajb12, Dedd, Nvl, Ccng2, Rab33b, Chrnb2, Rbl1, Pih1d2, Nkapd1, Ubxn1, Golga3, Chlsn, Tango6, Septin2, Hdlbp, Fra10ac1, Tigd5, Taco1, Gtpbp10, Eef1d,
AU041133, Ube2q1, Timm44, Lipe, Tma16, Supt7l, Slc4a1ap, Get1, Cnot10, Aptx, Actr3, Ube3d, Surf6, Nup133, Mettl1, Eef1akmt3, Zfp511, Uhmk1, Tubgcp2, Rtbdn, Pigg, Gm973, Dtwd2, Cstf1, Cc2d1a,
Brd7, Aurka, Brme1, Vwa8, Srrm4, Gpam, Chmp1b, Bms1, Prpsap1, Neto2, Kbtbd2, H4c18, Top3b, Cldn34c1, Ap1m1, Zfp964, Unk, Riok2, Mrpl2, Klc4, Wdr75, Rrp1, Rab5c, Nubp1, Cyp20a1,
Ube2b, Nras, Gipc1, Celsr3, Aars2, Gm13290, Gm13289, Gm13285, Aph1b, Mrpl39, Inava, Fnta, Clptm1l, Zfp24, Hoxa1, Cntln, Plekhg4, Galk2, Ercc6l2, Cops2, Als2, Zdhhc6, Vti1a, Ss18l2, Rln1,
Dars1, Xpnpep3, Usp40, Tut7, St13, Sppl2a, Kdm5a, Ints7, Igsf9, Fbxo8, Dtl, Cep44, Trim6, Stx18, Rnh1, Phf7, Gosr2, Dazl, Bap1, Alyref2, Adnp, Rnf34, Prkab2, Pef1, Spg7,
Smim8, Zpbp, Smad7, Ranbp2, Ptdss1, Ndufa10, Mterf3, Frg1, Srp19, Ndufs1, Eef1b2, Crtc1, Abcg2, Zmym4, Zfp882, Rnps1, Rbm34, Calm3, Nudcd3, Hspe1, Hspd1, Gar1, Cdc73, Zc3h18, Trak2,
Tjp3, Fbxw7, Fancd2, Esco1, Emc3, Cops8, Ankrd17, Adgrv1, Vps36, Esyt2, Cpped1, Atad2, Tti1, Rprd1b, Map2k7, Bloc1s5, A130010J15Rik, Gm3264, Echdc1, Zbtb35, Slc16a9, Rnaset2b, Rnaset2a, Hmox1, Vamp4,
Syndig1l, Smg7, Slc35e2, Sfswap, Sf3b3, Pou2f1, Cog4, Ap5s1, Ufc1, Whr1, Scyl3, Dxo, Cwc25, Ckap2, Atp6v0d1, Rbm45, Mrpl44, Kctd5, Dus2, Ddx28, Zfp90, Mettl25b, Isg20l2, Eif5a2, Arl15,
Trmt5, Slc38a6, Scaf1, Rrm1, Phip, Nbeal1, Eif4e2, Ptprn2, Pkn1, Hps3, Wiz, Tex12, Svop, Rap2a, Otud7b, Nipsnap2, Ino80, Zfp268, Gabpb2, Coq7, Zfp996, Ppil4, Nfx1, Mrps33, Ldah,
Il1r1, Dpp9, Cdkl2, Ap3b2, Ube2f, Tyw3, Tsnax, Taf4, Smarca5, Shcbp1l, Rps17, Napepld, Mrps31, Mael, Ephb4, Cryz, Chmp5, Bag1, Atp6v0e, Zfp963, Wdr74, Ube2j2, Trpm3, Tlk2, Sae1,
Ranbp6, Oxr1, Msh3, Med4, Lrba, Gdi1, Epb41, Dhfr, Ssrp1, Ssna1, Srsf7, Slc41a1, Sf3a2, Selenot, Plekhj1, Ist1, Gorab, Gm527, Ift38, Anapc2, 1700037C18Rik, Zfp934, Tmem101, Thoc1, Nle1,
Mterf1b, Mblac1, Ddx20, Uba2, Pls1, Mtf2, Bod1l, B3gnt5, Plekhm3, Nbn, Magoh, Kif2c, Hacd2, Atic, Slc27a1, Rce1, Bsn, Atp9b, Zfp729a, Zdhhc3, Washc2, Txnl4b, Rbm18, Ppib, Mrrf,
Mrps35, Mapkapk2, H4f16, H2-T24, Gm3005, Gins4, Pabir1, Exosc7, Dhx38, Ndrg1, Lrp12, Fam20b, Cartpt, Arhgap11a, Zbtb21, Vezf1, Slc33a1, Rpl27, Ppil3, Nifk, Nif3l1, Mgst3, Igf2r, E030030I06Rik, Slc35e1,
Poli, Kmt2c, Insr, Gle1, Dohh, Ca2, Alg8, Zfp119b, Trap1, Sptlc1, Rph3a, Polr2a, Ndufa12, Msl3l2, Jpt2, Cep43, Bnip1, Zfp978, Pigc, Nipa2, Naa40, Mapk4, Kat8, Haus4, Cbr4,
C2cd5, 4930558K02Rik, Zfp959, Zfp821, Dhx32, Asb7, Zfp984, Tmem70, Pinx1, Mettl4, Mettl3, Klhl12, Guk1, Deptor, Dcp1a, Cyb5r4, Cln8, B9d1, Zfp661, Tor1aip2, Tor1aip1, Pogk, Nus1, Heatr6, Dhrs13,
Zfp282, Zfp1, Ppp4r3a, Harbi1, Def8, Ddx39a, Cdc16, Atg13, Ankrd13c, Zfp438, Tnpo3, Slc43a2, Rnf220, Nol12, Mrps28, Mnd1, Fnbp4, Drg2, Dnajc16, Zc3h7b, Smc1b, Pyroxd1, Psip1, Mpzl1, Gucy2g,
Eif3f, Dctd, Dcaf1, Cdk5rap1, Usp30, Trip12, Trim67, Tm2d2, Tbck, Nudt9, Mtmr7, Gtf2h2, Fbxo36, Cluh, Ccdc124, Aimp1, Adam9, Zfp609, Unc50, Slc39a13, Rab37, Prkci, Gm7072, Ddx19a, Coa5,
Arpc1b, Utp23, Tpd52l1, Sirt6, Sin3b, Scg2, Rrp15, Rps3, Rps26, Rbm8a, Rbck1, Ptpdc1, Nup214, Ntsr2, Mrpl48, Lmbr1, Ice1, Epc1, Celf6, Arhgef12, Ankrd24, Zfp738, Tesmin, Telo2, Srp54c,
Srp54b, Smad1, Setd3, Rps29, Kif7, Cnpy3, Ccnk, Braf, Zbtb8os, Rlf, Recql4, Rbbp4, Pan2, Pafah1b3, Notch2, Meaf6, Lrrc14, Hif1an, Gm3411, Gm10406, Tmem237, Rsph3b, Rpl34-ps1, Rpl34, Ptp4a1,
Phf5a, Nudt5, Nmral1, Ncstn, Exoc6, Dnaja2, Copa, Cdc123, Aco2, Xrcc5, Tmem87b, Tmed3, Snrpc, Lsg1, Gk5, Fbxl20, Cr1l, Sugp2, Secisbp2, Rnf139, Rab8a, Psmc3ip, Psma3, Pnpla6, Med18,
Dync1i2, Armc6, Snrpe, Rab15, Ppp4r3b, Pnpla8, Nop58, Fchsd2, Eloc, Eci1, Yju2b, Alk, Ywhae, Hormad2, Eftud2, Dnajc27, Cdk7, Dnaaf19, Anks3, Dnaaf8, Zmynd12, Zfp523, Vps33a, Ppcs, Plaa,
Nenf, Micu2, H3c15, H3c14, H2ac19, H2ac18, Foxk2, Ddost, Cacng3, Xpo6, Vamp2, Tspan4, Spata17, Rabl6, Psmd3, Polr2l, Nek1, Larp4, Gpatch2, Usp8, Swap70, Snrpd3, Slc25a32, Sh3glb1, Rab40c,
Nt5c2, Mllt1, Ing5, Hexim1, Heatr3, H3c6, Gucd1, Qtman, Dcaf13, Cdadc1, Atpaf1, Atad3a, Arfgef1, Zmpste24, Rwdd3, Rpf2, Rnf17, Rabggta, Ptcd2, Mrps27, Mageb3, Kcnb1, Dhodh, Ctdspl2, Csnk1d,
Zfp617, Zfand3, Zbtb17, Yif1a, Ufsp2, Tmem117, Rexo4, Ppwd1, Nme6, Mmaa, Cenpk, Cabcoco1, Bcap29, Abcb6, Cfap96, Zbtb40, Wdhd1, Use1, Tmem181a, Taf2, Socs4, Secisbp2l, Pcif1, Nup93, Mpzl3,
Dctn6, Cox20, Cercam, Bbs2, Adrm1, Zranb1, Ubxn4, Tssk6, Trmt2a, Smap1, Ranbp1, Pigm, Ndufa13, Mtmr10, Mrpl23, Glul, Dnmbp, Chmp7, Zfp623, Zfp560, Zbtb37, Vps72, Srsf2, Nudt1, Myo1d,
Mrm2, Mfsd11, Khdrbs1, Kctd9, Ino80d, Epg5, Dhps, Cpsf1, Ciao2b, Cdca2, BC005537, Zfp11, Usp3, Snrpa1, Rad23a, Necab2, Jagn1, Fez2, Faf1, Dcaf10, Cd55, Bag6, Trappc2b, Zfp341, Vps18,
Tysnd1, Trappc6b, Stat1, Slc35a3, Rmi2, Nsmce4a, Mthfd1, Atg101, Zfat, Tada1, Stam, Srp9, Specc1, Scyl1, Ppp2r5a, Ppm1l, Nudt15, Lrpprc, Lhx4, Csgalnact2, Cmss1, Cdk5rap3, Zfp512, Tmem203, Stx16,
Snapc2, Slc25a15, Slc10a7, Rps8, Rpl18a, Rheb, Rbmxl1, Pafah2, Oxnad1, Nudt19, Ndor1, Mylip, Mvk, Mrps15, Mmab, Mgrn1, Letm2, Leprotl1, Fbxl14, Elovl2, Drc8, Dph3, Ccdc92b, Zkscan8, Zfp991,
Wdr25, Wars1, Vps51, Tmx3, Tmem87a, Syce1, Snrpb2, Snapc5, Slc9a1, Rubcn, Ppig, Nubpl, Mtif2, Mrpl3, Mapkapk5, Lipt2, Ing4, Ganc, Fyttd1, Etnk2, Dpy30, Ctnna3, Cep72, 2310009B15Rik, Zdhhc2,
Vps13d, Tomt, Tex30, Sumo3, Shb, Rpl23, Lamtor1, Klhl20, Kbtbd6, Dnah7a, Cmtr2, Aurkaip1, Zfyve27, Ube2i, Tmem38b, Tinf2, Tent4b, Rev1, Gjb3, Gins3, Gbe1, Bicd1, Anapc10, Adpgk, Abce1,
4930447C04Rik, Tex14, Suds3, Spred1, Smarcb1, Slc5a6, Slc35b1, Rita1, Ppip5k2, Polr3b, Pabpc1, Mtmr14, Mbtps1, Lamp1, Kmt2b, Gin1, Dhx16, Ddx54, D5Ertd579e, Atraid, Vps37d, Ubl5, Tfb2m, Rb1, Limk1,
Glra3, Gcsh, Fbxl12, Fam174a, Dip2b, Cnst, Caprin2, Caap1, Ascc3, Apoc1, AW549877, Yipf2, Txndc17, Tomm40l, Timm29, Strbp, Spred3, Rwdd1, Rasal2, Rab28, Piezo1, Klhdc7a, Hsf5, Ggn, Foxh1

Factor: Utp6 (UTP6 small subunit processome component)
